Organism: Homo sapiens
Source: Human Protein Atlas

Genes (11):
- OPN1MW (opsin 1, medium wave sensitive)
- OPN5 (opsin 5)
- OPN1LW (opsin 1, long wave sensitive)
- OPN1SW (opsin 1, short wave sensitive)
- OPN1MW2 (opsin 1, medium wave sensitive 2)
- OPN3 (opsin 3)
- RRH
- OPN1MW3 (opsin 1, medium wave sensitive 3)
- OPN4 (opsin 4)
- RHO (rhodopsin)
- RGR

Gene class: Retinal protein
